Organism: Rattus norvegicus
Source: Rat Genome Database disease ontology annotations
Evidence codes: ISO sequence orthology

Genes annotated directly (1):
- Abcb1a (ATP binding cassette subfamily B member 1A): ISO from ClinVar; ISO from OMIM

Disease: ENCEPHALOPATHY, ACUTE TRANSIENT
An encephalopathy caused by compound heterozygous mutation in the ABCB1 gene on chromosome 7q21.
Identifier: DOID:9009091
Synonyms: ENPAT
Parent terms: is a brain disease
